Relations of Homo sapiens GCK in MSigDB transcription factor motif sets, through Pathway Commons

GCK has its expression controlled by CUX1; HOXA4; MEF2A; MYOD1; SPI1; TCF3.